Organism: Rattus norvegicus
Source: miEAA, miRTarBase mature

microRNAs (2):
rno-miR-21-5p, rno-miR-29a-3p

microRNA set: Rela
